# response to stress

Organism: Arabidopsis thaliana
Source: Gene Ontology annotations
Aspect: biological process
Further genes annotated only to more specific terms: 3660
Evidence codes: IBA biological aspect of ancestor; IEA electronic annotation; IEP expression pattern; IMP mutant phenotype

Any process that results in a change in state or activity of a cell or an organism (in terms of movement, secretion, enzyme production, gene expression, etc.) as a result of a disturbance in organismal or cellular homeostasis, usually, but not necessarily, exogenous (e.g. temperature, humidity, ionizing radiation).

Genes annotated directly (22):
- CAD1: acts upstream of or within, IEP PMID:32038683
- JAZ6 (jasmonate-zim-domain protein 6): involved in, IEP PMID:42116237
- MYB70 (myb domain protein 70): involved in, IEP PMID:42116237
- SRS7 (SHI-related sequence 7): involved in, IEP PMID:42116237
- SPL10 (squamosa promoter binding protein-like 10): involved in, IEP PMID:42116237
- SRS6 (SHI-related sequence 6): involved in, IEP PMID:42116237
- GSH2 (glutathione synthetase 2): acts upstream of or within, IEP PMID:32038683
- AT3G02790 (zinc finger (C2H2 type) family protein): involved in, IEP PMID:42116237
- AT3G46430 (ATP synthase): acts upstream of or within, IMP PMID:18338219
- NF-YC6 (nuclear factor Y, subunit C6): involved in, IEP PMID:42116237
- AT5G65300 (uncharacterized protein): acts upstream of or within, IEP PMID:33281837; IMP PMID:33281837
- RR14 (response regulator 14): involved in, IEP PMID:42116237
- AT1G29290 (B-cell lymphoma 6 protein): involved in, IEP PMID:40982539
- XRN4 (exoribonuclease 4): involved in, IEP PMID:42116237
- AT4G18280 (glycine-rich cell wall protein-like protein): acts upstream of or within, IMP PMID:33332435
- NAC103 (NAC domain containing protein 103): involved in, IEP PMID:37063182
- ERF73 (Integrase-type DNA-binding superfamily protein): involved in, IEP PMID:42116237
- AT4G20350 (oxidoreductase): acts upstream of or within, IEP PMID:32933187
- AT5G13240 (transcription regulator): acts upstream of or within, IMP PMID:30293201
- AL7 (alfin-like 7): involved in, IEP PMID:42116237
- AT3G24120 (Homeodomain-like superfamily protein): involved in, IEP PMID:42116237
- AT1G69580 (Homeodomain-like superfamily protein): involved in, IEP PMID:42116237

Genes annotated directly: involved in, IEA (117):
MYB60, MYB49, AT3G50940, AT5G38340, MYB34, AT4G12740, MYB12, CSLD5, AT4G19510, MYB29, AT5G17730, WRKY41, AT3G28580, TIL, MYB76, AT5G17740, AT1G18160, AT4G11170, DER2.2, AT1G02190, CTR1, AT3G28510, CER3, AT1G73660, PLC1,
CER1, AT4G25835, WRKY53, AT3G28540, HSP17.6II, MYB96, WRKY30, AT4G24480, AT5G17750, AT2G17060, BZIP49, TDX, MYB40, AT4G05380, AT1G65850, AT5G51440, CRK10, MYB95, NRT1.1, AT5G40000, ASN2, AT5G45200, MYB30, MKK9, BZIP17,
AT3G28600, AT3G46760, AT3G28570, AT4G08450, MYB28, CRK5, AT5G17760, LEA14, AT4G16940, ASN3, DR4, AT2G18190, NUDX1, AT2G46140, AT2G46620, PUX2, PLC5, AT3G55940, CIPK16, TK1a, emb1138, AT2G26690, CAX3, DER1, ASN1,
HSP23.6-MITO, AT3G28610, MKK7, PMH1, AT4G11230, AATP1, AT4G30250, AT5G22690, AT2G37700, AT1G72290, AT2G18193, AT3G44400, CIPK4, PMH2, AT5G57480, AT5G46270, CRK12, AT5G45230, TK1b, MYB47, AT4G16150, CIPK7, DER2.1, AT1G72860, CAX1,
AT3G16940, PLC4, AT3G28520, AT4G36150, MYB122, AP4.3A, AT5G09830, AT5G49140, AT5G48770, PLC2, AT5G11850, MYB94, CRK21, HSP17.6A, AT2G40116, BCS1, AT1G43910

Genes annotated directly: involved in, IBA (61):
- ABI4 (Integrase-type DNA-binding superfamily protein)
- AT1G05240 (Peroxidase superfamily protein)
- AT1G05250 (Peroxidase superfamily protein)
- AT1G17780 (uncharacterized protein)
- AT1G30870 (Peroxidase superfamily protein)
- AT1G34510 (Peroxidase superfamily protein)
- AT1G71695 (Peroxidase superfamily protein)
- AT1G73130 (mucin)
- AT1G77100 (peroxidase superfamily protein)
- AT2G16575 (mucin)
- AT2G24800 (Peroxidase superfamily protein)
- AT2G28710 (C2H2-type zinc finger family protein)
- AT2G31130 (uncharacterized protein)
- AT2G34060 (Peroxidase superfamily protein)
- AT2G37130 (Peroxidase superfamily protein)
- AT2G39040 (Peroxidase superfamily protein)
- AT2G41480 (peroxidase superfamily protein)
- AT2G43480 (Peroxidase superfamily protein)
- AT3G01190 (Peroxidase superfamily protein)
- AT3G03670 (Peroxidase superfamily protein)
- AT3G17070 (Peroxidase family protein)
- AT3G21770 (Peroxidase superfamily protein)
- AT3G42570 (peroxidase family protein)
- AT3G46070 (C2H2-type zinc finger family protein)
- AT3G46080 (C2H2-type zinc finger family protein)
- AT3G53600 (C2H2-type zinc finger family protein)
- AT3G53770 (late embryogenesis abundant 3 (LEA3) family protein)
- AT3G57600 (Integrase-type DNA-binding superfamily protein)
- AT4G11290 (Peroxidase superfamily protein)
- AT4G25980 (peroxidase superfamily protein)
- AT4G26010 (Peroxidase superfamily protein)
- AT4G31760 (peroxidase superfamily protein)
- AT4G33420 (Peroxidase superfamily protein)
- AT4G33870 (Peroxidase superfamily protein)
- AT5G15180 (Peroxidase superfamily protein)
- AT5G17820 (Peroxidase superfamily protein)
- AT5G24070 (Peroxidase superfamily protein)
- AT5G39580 (Peroxidase superfamily protein)
- AT5G51890 (Peroxidase superfamily protein)
- AT5G64100 (Peroxidase superfamily protein)
- AT5G64110 (Peroxidase superfamily protein)
- AT5G64120 (Peroxidase superfamily protein)
- ATCES1 (Alkaline phytoceramidase (aPHC))
- DI21 (drought-induced 21)
- GI (gigantea protein (GI))
- LEA3 (Late embryogenesis abundant 3 (LEA3) family protein)
- LTI65 (CAP160 protein)
- LTI78 (low-temperature-responsive protein 78 (LTI78) / desiccation-responsive protein 29A (RD29A))
- NAC060 (NAC domain containing protein 60)
- NAC089 (NAC domain containing protein 89)
- NTL8 (NTM1-like 8)
- PER64 (Peroxidase superfamily protein)
- PRXR1 (Peroxidase superfamily protein)
- RCI3 (Peroxidase superfamily protein)
- RHL41 (C2H2-type zinc finger family protein)
- RHS18 (root hair specific 18)
- SAG21 (senescence-associated gene 21)
- VTC2 (GDP-L-galactose phosphorylase 1)
- VTC5 (GDP-L-galactose phosphorylase VITAMIN C DEFECTIVE 5 (VTC5))
- ZAT11 (C2H2 and C2HC zinc fingers superfamily protein)
- ZAT7 (C2H2 and C2HC zinc fingers superfamily protein)

Identifier: GO:0006950
Parent terms: is a response to stimulus
Child terms with annotated genes: response to hypoxia (271); defense response (1339); response to osmotic stress (602); response to oxidative stress (492); response to heat (307); response to cold (459); response to flooding (6); response to water deprivation (458); response to wounding (287); response to herbicide (14); cellular response to stress (1318); response to anoxia (7); response to immobilization stress (2); response to topologically incorrect protein (49); response to starvation (237); stress response to metal ion (31)
